Slackia exigua ATCC 700122: curated Gene Ontology annotations
Source: UniProt-GOA
Evidence codes: EXP inferred from experiment

ketol-acid reductoisomerase activity (molecular function, GO:0004455)
- ilvC (Ketol-acid reductoisomerase (NADP(+))): enables, EXP PMID:23776225
